Set: TCELL PIREP4X FESKE FIG4
Species: Homo sapiens
Database: SignatureDB (Staudt laboratory)

Genes (26):
ACTB, ATM, BMF, CLIP1, EEIG1, HMGB2, IL16, IL9R, ITGAL, ATOSA, LCK, LOC284561, OGA, MX1, NLRC3, PCNA, PDCD4, RPS6KA5, SIT1, SKAP1, SNAP25, SP100, TMC8, TOX, TUBB, TXNIP
